Signature: Breast_Yau08_75genes_Ox-E/ERsignature
Species: Homo sapiens
Database: GeneSigDB
Description: Table 3  Oxidant-sensitive estrogen/ER-responsive gene signature oxidant-sensitive estrogen/ER-responsive gene signature Ox-E/ER gene signature; Pathway analysis was performed using Ingenuity Pathway Systems  which identified three top networks represented within the 62-gene Ox-E/ER signature including those related to cancer  cell growth  and death  as well as cancer and cellular development
Tissue: Breast
Study organism: Human
Platform: affy_U133A
Source paper: PMID 18631401, Table31

Genes (61):
- ABCC3 (ATP binding cassette subfamily C member 3)
- ABCC4 (ATP binding cassette subfamily C member 4 (PEL blood group))
- AC139495.1
- ADCY1 (adenylate cyclase 1)
- AKR1B10 (aldo-keto reductase family 1 member B10)
- ARAP2 (ArfGAP with RhoGAP domain, ankyrin repeat and PH domain 2)
- ATP2B4 (ATPase plasma membrane Ca2+ transporting 4)
- BATF (basic leucine zipper ATF-like transcription factor)
- BCL2 (BCL2 apoptosis regulator)
- CCN2 (cellular communication network factor 2)
- CDH18 (cadherin 18)
- CEP170P1 (centrosomal protein 170 pseudogene 1)
- CLDN1 (claudin 1)
- COTL1 (coactosin like F-actin binding protein 1)
- CXCR4 (C-X-C motif chemokine receptor 4)
- CYP1A1 (cytochrome P450 family 1 subfamily A member 1)
- DAB2 (DAB adaptor protein 2)
- EGR1 (early growth response 1)
- EHF (ETS homologous factor)
- ELF5 (E74 like ETS transcription factor 5)
- EMP1 (epithelial membrane protein 1)
- FHL2 (four and a half LIM domains 2)
- FILIP1L (filamin A interacting protein 1 like)
- GAL (galanin and GMAP prepropeptide)
- GOSR2 (golgi SNAP receptor complex member 2)
- GPER1 (G protein-coupled estrogen receptor 1)
- GPRC5A (G protein-coupled receptor class C group 5 member A)
- GULP1 (GULP PTB domain containing engulfment adaptor 1)
- IFT74 (intraflagellar transport 74)
- IGFBP5 (insulin like growth factor binding protein 5)
- KAT6B (lysine acetyltransferase 6B)
- LAD1 (ladinin 1)
- LDLRAD4 (low density lipoprotein receptor class A domain containing 4)
- LMCD1 (LIM and cysteine rich domains 1)
- LRRK1 (leucine rich repeat kinase 1)
- MACF1 (microtubule actin crosslinking factor 1)
- MALL (mal, T cell differentiation protein like)
- MGLL (monoglyceride lipase)
- MTSS1 (MTSS I-BAR domain containing 1)
- MYRIP (myosin VIIA and Rab interacting protein)
- PHLDA1 (pleckstrin homology like domain family A member 1)
- PPP1R3C (protein phosphatase 1 regulatory subunit 3C)
- QKI (QKI, KH domain containing RNA binding)
- RAB26 (RAB26, member RAS oncogene family)
- RUNDC3B (RUN domain containing 3B)
- SEMA3D (semaphorin 3D)
- SGK3 (serum/glucocorticoid regulated kinase family member 3)
- SHH (sonic hedgehog signaling molecule)
- SLC39A8 (solute carrier family 39 member 8)
- SLC7A11 (solute carrier family 7 member 11)
- SLC7A5 (solute carrier family 7 member 5)
- SMAGP (small cell adhesion glycoprotein)
- ST6GALNAC5 (ST6 N-acetylgalactosaminide alpha-2,6-sialyltransferase 5)
- STON1 (stonin 1)
- SULF1 (sulfatase 1)
- SYT1 (synaptotagmin 1)
- TAGLN (transgelin)
- TGFBI (transforming growth factor beta induced)
- TNFRSF12A (TNF receptor superfamily member 12A)
- TNFRSF21 (TNF receptor superfamily member 21)
- TRGC2 (T cell receptor gamma constant 2)
